Gene set: digestive
Species: Homo sapiens
Database: Harmonizome dataset GeneRIF Biological Term Annotations
Set type: biological term
Association: gene-biological term associations from literature-supported statements describing functions of genes
Measurement: association by literature curation

Genes (69):
- AAAS (aladin WD repeat nucleoporin)
- ABCB1 (ATP binding cassette subfamily B member 1)
- ACE (angiotensin I converting enzyme)
- ADRB2 (adrenoceptor beta 2)
- AKR1C3 (aldo-keto reductase family 1 member C3)
- ALDH2 (aldehyde dehydrogenase 2 family member)
- APC (APC regulator of Wnt signaling pathway)
- AQP12A (aquaporin 12A)
- ATG16L1 (autophagy related 16 like 1)
- BMI1 (BMI1 proto-oncogene, polycomb ring finger)
- BPIFA1 (BPI fold containing family A member 1)
- C1GALT1C1 (C1GALT1 specific chaperone 1)
- CACNA1A (calcium voltage-gated channel subunit alpha1 A)
- CAPN2 (calpain 2)
- CCL2 (C-C motif chemokine ligand 2)
- CCND1 (cyclin D1)
- CCR9 (C-C motif chemokine receptor 9)
- CD14 (CD14 molecule)
- CD82 (CD82 molecule)
- CDH13 (cadherin 13)
- CDH17 (cadherin 17)
- CFTR (CF transmembrane conductance regulator)
- CPO (carboxypeptidase O)
- CTLA4 (cytotoxic T-lymphocyte associated protein 4)
- CTRC (chymotrypsin C)
- CYP1A1 (cytochrome P450 family 1 subfamily A member 1)
- CYP2A6 (cytochrome P450 family 2 subfamily A member 6)
- CYP2C19 (cytochrome P450 family 2 subfamily C member 19)
- CYP3A4 (cytochrome P450 family 3 subfamily A member 4)
- CYP3A5 (cytochrome P450 family 3 subfamily A member 5)
- DHDH (dihydrodiol dehydrogenase)
- DMBT1 (deleted in malignant brain tumors 1)
- ERBIN (erbb2 interacting protein)
- F5 (coagulation factor V)
- GCNT3 (glucosaminyl (N-acetyl) transferase 3, mucin type)
- GFRA3 (GDNF family receptor alpha 3)
- IHH (Indian hedgehog signaling molecule)
- IL10 (interleukin 10)
- IL6 (interleukin 6)
- IRGM (immunity related GTPase M)
- ITLN1 (intelectin 1)
- KLK13 (kallikrein related peptidase 13)
- MDM2 (MDM2 proto-oncogene)
- MIR146A (microRNA 146a)
- MIR196A2 (microRNA 196a-2)
- MMP1 (matrix metallopeptidase 1)
- MMP2 (matrix metallopeptidase 2)
- MMP7 (matrix metallopeptidase 7)
- MSRB2 (methionine sulfoxide reductase B2)
- MTR (5-methyltetrahydrofolate-homocysteine methyltransferase)
- NME1 (NME/NM23 nucleoside diphosphate kinase 1)
- NQO1 (NAD(P)H quinone dehydrogenase 1)
- NR3C1 (nuclear receptor subfamily 3 group C member 1)
- NUCB2 (nucleobindin 2)
- PDCD4 (programmed cell death 4)
- PLCE1 (phospholipase C epsilon 1)
- PROM1 (prominin 1)
- PRSS3 (serine protease 3)
- REG4 (regenerating family member 4)
- RET (ret proto-oncogene)
- SHH (sonic hedgehog signaling molecule)
- STAM2 (signal transducing adaptor molecule 2)
- TLR4 (toll like receptor 4)
- TMPRSS15 (transmembrane serine protease 15)
- TP53 (tumor protein p53)
- TP73 (tumor protein p73)
- UCHL1 (ubiquitin C-terminal hydrolase L1)
- WIF1 (Wnt inhibitory factor 1)
- ZG16 (zymogen granule protein 16)
